Compound: PERAZINE
Species: Homo sapiens
Database: DSigDB
Evidence: ChEMBL activity

Targets (1):
- EHMT2 (euchromatic histone lysine methyltransferase 2): Potency 28183.8 nM
